microRNA set: epidermal cell fate specification
Species: Homo sapiens
Database: miEAA, miRPathDB GO Biological process mature

microRNAs (2):
- hsa-miR-424-5p
- hsa-miR-561-3p
